Organism: Caenorhabditis elegans
Source: WormBase phenotype annotations

Genes whose perturbation gives this phenotype (4):
- fzo-1 (Transmembrane GTPase fzo-1): (allele) WBPaper00056369
- eat-3 (Dynamin-like GTPase OPA1, mitochondrial): (allele) WBPaper00056369
- gcy-28 (Receptor-type guanylate cyclase gcy-28): (allele) WBPaper00032215
- daf-2 (Insulin-like receptor subunit beta;Protein kinase domain-containing protein;receptor protein-tyrosine kinase): (allele) WBPaper00061941

Further genes annotated to more specific terms (18):
- cdkr-3 (CDK5RAP3 protein homolog)
- daf-25 (Dauer abnormal formation protein 25)
- egl-4 (cGMP-dependent protein kinase;cGMP-dependent protein kinase egl-4)
- grk-2 (G protein-coupled receptor kinase 2)
- nrf-5 (Nose resistant to fluoxetine protein 5)
- nsy-1 (Mitogen-activated protein kinase kinase kinase nsy-1;mitogen-activated protein kinase kinase kinase)
- ocr-2 (Ion transport domain-containing protein)
- odr-10 (Serpentine receptor class r-10)
- odr-3 (Guanine nucleotide-binding protein alpha-17 subunit)
- odr-4 (Odorant response abnormal protein 4)
- odr-6
- odr-7 (Nuclear hormone receptor family member odr-7)
- odr-8 (Ufm1-specific protease)
- osm-5 (Intraflagellar transport protein 88 homolog)
- osm-9 (Ion transport domain-containing protein)
- uba-5 (Ubiquitin-like modifier-activating enzyme 5)
- W02B3.8 (ncRNA)
- Y48G1A.8

Phenotype: diacetyl chemotaxis variant
Any variation in the directed movement of a worm in response to a specific concentration gradient of diacetyl. In C. elegans, at specific concentrations, diacetyl is an attractant.
Identifier: WBPhenotype:0001470
Parent terms: is a AWA odorant chemotaxis variant
Child terms with annotated genes: diacetyl chemotaxis defective (18)
